# postsynaptic density, intracellular component

Organism: Homo sapiens
Source: SynGO

Annotated genes (42):
- NOS1 (nitric oxide synthase 1): PMID 12388603 (intacttissue, em, confocal, antibody)
- IQSEC2 (IQ motif and Sec7 domain ArfGEF 2): PMID 18164504 (intacttissue, nonneuron, em, confocal, wb, generic, ip, antibody)
- CABP1 (calcium binding protein 1): PMID 11906216 (intacttissue, em, antibody)
- SYNGAP1 (synaptic Ras GTPase activating protein 1): PMID 21736925 (cultneuron, confocal, antibody)
- PSD (pleckstrin and Sec7 domain containing): PMID 24261326 (intacttissue, em, wb, generic, antibody)
- NR3C1 (nuclear receptor subfamily 3 group C member 1): PMID 21179518 (intacttissue, em, antibody)
- INA (internexin neuronal intermediate filament protein alpha): PMID 9310396 (intacttissue, em, wb, generic, antibody)
- DLGAP2 (DLG associated protein 2): PMID 19640847 (intacttissue, wb, generic, antibody)
- PTK2B (protein tyrosine kinase 2 beta): PMID 28555636 (intacttissue, em, confocal, antibody); PMID 20071509 (cultneuron, nonneuron, confocal, ip, overexpression, antibody)
- DLG3 (discs large MAGUK scaffold protein 3): PMID 20357126 (intacttissue, em, antibody)
- ACTN2 (actinin alpha 2): PMID 9454847 (intacttissue, em, wb, generic, antibody)
- DLG1 (discs large MAGUK scaffold protein 1): PMID 11029631 (intacttissue, em, antibody)
- SH3GL3 (SH3 domain containing GRB2 like 3, endophilin A3): PMID 17088211 (intacttissue, cultneuron, em, confocal, overexpression, antibody)
- SHANK3 (SH3 and multiple ankyrin repeat domains 3): PMID 15894489 (intacttissue, em, wb, generic, antibody)
- CTNND1 (catenin delta 1): PMID 12727444 (intacttissue, cultneuron, em, confocal, antibody)
- SH3GL1 (SH3 domain containing GRB2 like 1, endophilin A2): PMID 17088211 (intacttissue, em, antibody)
- GAPDH (glyceraldehyde-3-phosphate dehydrogenase): PMID 9371836 (intacttissue, em, antibody)
- ABR (ABR activator of RhoGEF and GTPase): PMID 20962234 (intacttissue, em, confocal, generic, ip, antibody)
- TANC1 (tetratricopeptide repeat, ankyrin repeat and coiled-coil containing 1): PMID 21068316 (intacttissue, nonneuron, generic, ip, y2h, overexpression, antibody)
- TNIK (TRAF2 and NCK interacting kinase): PMID 20838393 (intacttissue, cultneuron, em, confocal, generic, antibody)
- AKAP5 (A-kinase anchoring protein 5): PMID 10939335 (intacttissue, cultneuron, confocal, wb, generic, ip, overexpression, antibody); PMID 10939335 (cultneuron, generic, wb, generic, ip, overexpression, antibody)
- CTNNA2 (catenin alpha 2): PMID 8909549 (intacttissue, em, antibody)
- CDKL5 (cyclin dependent kinase like 5): PMID 23671101 (intacttissue, cultneuron, cellfree, confocal, generic, ip, generic, antibody)
- TANC2 (tetratricopeptide repeat, ankyrin repeat and coiled-coil containing 2): PMID 21068316 (intacttissue, nonneuron, generic, ip, y2h, overexpression, antibody)
- GRIP2 (glutamate receptor interacting protein 2): PMID 9768844 (intacttissue, em, wb, generic, antibody)
- FAM81A (family with sequence similarity 81 member A): PMID 30735723 (intacttissue, em, generic, antibody)
- DICER1 (dicer 1, ribonuclease III): PMID 16092937 (intacttissue, em, antibody)
- CRIPT (CXXC repeat containing interactor of PDZ3 domain): PMID 11160391 (intacttissue, em, antibody)
- NR3C2 (nuclear receptor subfamily 3 group C member 2): PMID 21179518 (intacttissue, em, antibody)
- ANKS1B (ankyrin repeat and sterile alpha motif domain containing 1B): PMID 20575057 (intacttissue, em, antibody)
- IQSEC1 (IQ motif and Sec7 domain ArfGEF 1): PMID 22886754 (intacttissue, em, confocal, antibody)
- DLGAP1 (DLG associated protein 1): PMID 25775468 (cultneuron, em, antibody)
- FYN (FYN proto-oncogene, Src family tyrosine kinase): PMID 27457929 (intacttissue, wb, generic, antibody)
- PRR7 (proline rich 7, synaptic): PMID 15629447 (intacttissue, cultneuron, nonneuron, confocal, wb, generic, ip, overexpression, antibody)
- DNM2 (dynamin 2): PMID 11583995 (intacttissue, cultneuron, nonneuron, wffluo, wb, generic, ip, y2h, overexpression, antibody)
- GRID2IP (Grid2 interacting protein): PMID 11826110 (intacttissue, em, antibody)
- CTNNB1 (catenin beta 1): PMID 8909549 (intacttissue, em, antibody)
- ARHGEF2 (Rho/Rac guanine nucleotide exchange factor 2): PMID 19208802 (intacttissue, cultneuron, confocal, wb, generic, overexpression, antibody)
- BAIAP2 (BAR/IMD domain containing adaptor protein 2): PMID 15673667 (intacttissue, cultneuron, em, confocal, wb, generic, ip, antibody)
- EXOC4 (exocyst complex component 4): PMID 12738960 (intacttissue, em, antibody)
- SNX1 (sorting nexin 1): PMID 24261326 (intacttissue, em, wb, generic, antibody)
- BCR (BCR activator of RhoGEF and GTPase): PMID 20962234 (intacttissue, em, wb, generic, ip, antibody)

GO term: GO:0099092
